SKF 97541
Homo sapiens, Probes & Drugs

Targets (12):
- KCTD8 (potassium channel tetramerization domain containing 8): agonist; biochemical pActivity 5.1
- GABRA3 (gamma-aminobutyric acid type A receptor subunit alpha3): biochemical pActivity 6.12
- GABBR1 (gamma-aminobutyric acid type B receptor subunit 1): agonist; biochemical pActivity 5.1
- KCTD12 (potassium channel tetramerization domain containing 12): agonist; biochemical pActivity 5.1
- KCTD16 (potassium channel tetramerization domain containing 16): agonist; biochemical pActivity 5.1
- CHRM1 (cholinergic receptor muscarinic 1): biochemical pActivity 5.1
- CYP1A2 (cytochrome P450 family 1 subfamily A member 2): biochemical pActivity 4.5
- LMNA (lamin A/C): biochemical pActivity 6.85
- BLM (BLM RecQ like helicase): biochemical pActivity 6.8
- GABBR2 (gamma-aminobutyric acid type B receptor subunit 2): agonist; biochemical pActivity 5.1
- TSHR (thyroid stimulating hormone receptor): biochemical pActivity 5.3
- THPO (thrombopoietin): biochemical pActivity 4.7
